LCK tyrosine protein kinase (LCK)
Therapeutic Target Database, successful target

Gene: LCK
Synonyms: p56-LCK; Tyrosine-protein kinase Lck; T cell-specific protein-tyrosine kinase; Proto-oncogene tyrosine-protein kinase LCK; Proto-oncogene Lck; Protein YT16; Lymphocyte cell-specific protein-tyrosine kinase; Leukocyte C-terminal Src kinase; LSK; LCK p59-Fyn; LCK Protooncogene Syn
Class: Kinase
EC number: EC 2.7.10.2
Function: Plays a key role in T-cell antigen receptor (TCR)-linked signal transduction pathways. Constitutively associated with the cytoplasmic portions of the CD4 and CD8 surface receptors. Association of the TCR with a peptide antigen-bound MHC complex facilitates the interaction of CD4 and CD8 with MHC class II and class I molecules, respectively, thereby recruiting the associated LCK protein to the vicinity of the TCR/CD3 complex. LCK then phosphorylates tyrosine residues within the immunoreceptor tyrosine-based activation motifs (ITAM) of the cytoplasmic tails of the TCR-gamma chains and CD3 subunits, initiating the TCR/CD3 signaling pathway. Once stimulated, the TCR recruits the tyrosine kinase ZAP70, that becomes phosphorylated and activated by LCK. Following this, a large number of signaling molecules are recruited, ultimately leading to lymphokine production. LCK also contributes to signaling by other receptor molecules. Associates directly with the cytoplasmic tail of CD2, which leads to hyperphosphorylation and activation of LCK. Also plays a role in the IL2 receptor-linked signaling pathway that controls the T-cell proliferative response. Binding of IL2 to its receptor results in increased activity of LCK. Is expressed at all stages of thymocyte development and is required for the regulation of maturation events that are governed by both pre-TCR and mature alpha beta TCR. Phosphorylates other substrates including RUNX3, PTK2B/PYK2, the microtubule-associated protein MAPT, RHOH or TYROBP. Interacts with FYB2. Non-receptor tyrosine-protein kinase that plays an essential role in the selection and maturation of developing T-cells in the thymus and in the function of mature T-cells.

Drugs by highest clinical status
Approved: Dasatinib (inhibitor)
Phase 2: VX-680 (inhibitor)
Phase 1: ISIS-CRP (inhibitor); JNJ-26483327 (inhibitor)
Investigative: 2-(3,4,5-Trihydroxy-benzylidene)-malononitrile (inhibitor); A-641359 (inhibitor); 3-(4-(o-toluidino)pyrimidin-2-ylamino)benzamide (inhibitor); 4-(3-Chloro-phenoxy)-6,7-dimethoxy-quinazoline (inhibitor); RPR-108518A (inhibitor); Lck inhibitor (inhibitor); A-770041 (inhibitor); Y-c[D-Pen-(3,5-diI)Tyr-GSFC]KR-NH2 (inhibitor); Y-c[D-Pen-(3-I)Tyr-GSFC]KR-NH2 (inhibitor); PMID17280833C30 (inhibitor); LAVENDUSTIN A (inhibitor); PMID21855335C19a (inhibitor); 4-Phenylsulfanyl-7H-pyrrolo[2,3-d]pyrimidine (inhibitor); WH-4-023 (inhibitor); (4-Phenoxy-phenyl)-quinazolin-4-yl-amine (inhibitor); CGP-57380 (inhibitor); A-420983 (inhibitor); GW-788388 (inhibitor); ZM-336372 (inhibitor); PMID17600705C23 (inhibitor); 6-o-tolylquinazolin-2-amine (inhibitor); L-779450 (inhibitor); SU 6656 (inhibitor); NM-PP1 (inhibitor); PD-0179483 (inhibitor); PD-0173952 (inhibitor); JNJ-28312141 (inhibitor); PD-0173958 (inhibitor); PD-0173955 (inhibitor); JNJ-10198409 (inhibitor); PMID15546730C2 (inhibitor); CEP-5104 (inhibitor); HKI-9924129 (inhibitor); PD-0173956 (inhibitor); TG-100435 (inhibitor); PD-0166326 (inhibitor); STAUROSPORINONE (inhibitor); Ro31-8220 (inhibitor); AMP-PNP (inhibitor); BMS-536924 (inhibitor); KN-62 (inhibitor); CI-1040 (inhibitor); 4,5,6,7-tetrabromo-1H-benzo[d][1,2,3]triazole (inhibitor); Bisindolylmaleimide-I (inhibitor); RO-316233 (inhibitor)
